Organism: Mus musculus
Source: miEAA, GO Annotations indirect mature

microRNAs (4):
mmu-miR-425-5p, mmu-miR-1912-3p, mmu-miR-30e-5p, mmu-miR-7b-5p

microRNA set: negative regulation of gamma-aminobutyric acid secretion (GO:0014053)
